GO term: cellular detoxification of cadmium ion
Species: Xenopus tropicalis
Database: Gene Ontology annotations
Description: Any process that reduces or removes the toxicity of cadmium cations in a cell. These include transport of cadmium cations away from sensitive areas and to compartments or complexes whose purpose is sequestration.
Identifier: GO:0098849
Parent terms: is a detoxification of cadmium ion; is a cellular detoxification of metal ion; part of cellular response to cadmium ion
Aspect: biological process
Evidence codes: ISS sequence or structural similarity

Genes annotated directly (1):
- abcb6 (ATP binding cassette subfamily B member 6 (LAN blood group)): acts upstream of or within, ISS
